Immature, Visual cortex
Mus musculus, singleCellBase

Papers: Neocortical Projection Neurons Instruct Inhibitory Interneuron Circuit Development in a Lineage-Dependent Manner
Tissue: Visual cortex

Markers, PMID 31027966 (2):
- Clic1 (chloride intracellular channel 1)
- Vamp8 (vesicle-associated membrane protein 8)
